# lichen disease

Organism: Homo sapiens
Source: Rat Genome Database disease ontology annotations
Evidence codes: EXP inferred from experiment

Conditions in which there is histological damage to the lower epidermis along with a grouped chronic inflammatory infiltrate in the papillary dermis disturbing the interface between the epidermis and dermis. LICHEN PLANUS is the prototype of all lichenoid eruptions. (From Rook et al., Textbook of Dermatology, 4th ed, p398)

Genes annotated directly (2):
- IL6 (interleukin 6): EXP from CTD PMID:18393961
- CXCL8 (C-X-C motif chemokine ligand 8): EXP from CTD PMID:18393961

Further genes annotated to more specific terms (26):
- BMP4 (bone morphogenetic protein 4)
- CAT (catalase)
- CCL20 (C-C motif chemokine ligand 20)
- CCR5 (C-C motif chemokine receptor 5)
- CCR6 (C-C motif chemokine receptor 6)
- CD40 (CD40 molecule)
- CD40LG (CD40 ligand)
- CDKN1A (cyclin dependent kinase inhibitor 1A)
- DNMT1 (DNA methyltransferase 1)
- DNMT3B (DNA methyltransferase 3 beta)
- ELN (elastin)
- FLG (filaggrin)
- HEPHL1 (hephaestin like 1)
- IFNG (interferon gamma)
- IL18 (interleukin 18)
- IL1A (interleukin 1 alpha)
- IL1RN (interleukin 1 receptor antagonist)
- IL2 (interleukin 2)
- MIR155 (microRNA 155)
- MIR19A (microRNA 19a)
- MMP2 (matrix metallopeptidase 2)
- RIPK1 (receptor interacting serine/threonine kinase 1)
- TLR2 (toll like receptor 2)
- TLR4 (toll like receptor 4)
- TLR9 (toll like receptor 9)
- TP53 (tumor protein p53)

Identifier: DOID:8574
Synonyms: Licheniform Eruption; licheniform eruptions; Lichenoid Eruption; lichenoid eruptions
Parent terms: is a Papulosquamous Skin Diseases
Child terms with annotated genes: Lichen Sclerosus et Atrophicus (2); lichen planus (24)
